Relations of Homo sapiens PCDHGC3 in MSigDB transcription factor motif sets, through Pathway Commons

PCDHGC3 has its expression controlled by CDC5L; CEBPA; CEBPB; CRX; GFI1; HNF4A; IRF1; IRF8; LEF1; MEIS1; MSX1; NF1; NKX2-1; PTF1A; STAT1; STAT2; ZBTB14; ZHX2.